response to prolactin
Mus musculus, Gene Ontology annotations

Any process that results in a change in state or activity of a cell or an organism (in terms of movement, secretion, enzyme production, gene expression, etc.) as a result of a prolactin stimulus. The anterior pituitary hormone prolactin has a number of roles including being essential for lactation.

Identifier: GO:1990637
Parent terms: is a response to peptide hormone
Child terms with annotated genes: cellular response to prolactin (4)
Aspect: biological process
Evidence codes: IEA electronic annotation

Genes annotated directly (2):
- Eef2k (eukaryotic elongation factor-2 kinase): involved in, IEA
- Gnrh1 (gonadotropin releasing hormone 1): involved in, IEA

Further genes annotated to more specific terms (4):
- Abcg2 (ATP binding cassette subfamily G member 2 (Junior blood group))
- Akr1c18 (aldo-keto reductase family 1, member C18)
- Fos (Fos proto-oncogene, AP-1 transcription factor subunit)
- Jun (Jun proto-oncogene, AP-1 transcription factor subunit)
